Organism: Homo sapiens
Source: Harmonizome dataset HMDB Metabolites of Enzymes
Set type: metabolite
Association: protein-metabolite associations by manual literature curation
Measurement: association by literature curation

Genes (34):
APOA1 APOA4 APOA5 APOB APOC3 APOE CD36 CEL CES1 CETP CPT1A CPT1B CPT2 DGAT1 DGAT2 LIPA LIPC LIPE LIPF LIPG LPL MGLL MOGAT1 MOGAT2 MOGAT3
MTTP P4HB PLB1 PNLIP PNLIPRP1 PNLIPRP2 PNPLA3 PNPLA4 SLC27A1

Gene list: TG(20:3n6/14:0/22:4(7Z,10Z,13Z,16Z))
Link: http://www.hmdb.ca/metabolites/HMDB53656
